Klebsiella phage KN1-1: curated Gene Ontology annotations
Source: UniProt-GOA
Evidence codes: IDA direct assay

symbiont entry into host cell via disruption of host cell glycocalyx (biological process, GO:0098996)
- A0A3S5IBH4 (Depolymerase, capsule KN1-specific): involved in, IDA PMID:30706654
